Set: TG(18:2(9Z,12Z)/18:3(9Z,12Z,15Z)/22:2(13Z,16Z))
Species: Homo sapiens
Database: Harmonizome dataset HMDB Metabolites of Enzymes
Link: http://www.hmdb.ca/metabolites/HMDB52746
Set type: metabolite
Association: protein-metabolite associations by manual literature curation
Measurement: association by literature curation

Genes (34):
CD36, LIPA, CETP, CPT2, DGAT2, APOE, LPL, CEL, CES1, PNPLA4, SLC27A1, MOGAT1, MTTP, MOGAT2, LIPE, PNPLA3, APOA4, CPT1B, PNLIPRP2, DGAT1, PNLIP, LIPC, PNLIPRP1, MGLL, PLB1,
APOA5, APOB, MOGAT3, LIPG, LIPF, APOC3, APOA1, CPT1A, P4HB
